# cell morphogenesis

Organism: Mus musculus
Source: Gene Ontology annotations
Aspect: biological process
Further genes annotated only to more specific terms: 676
Evidence codes: IBA biological aspect of ancestor; IDA direct assay; IEA electronic annotation; IGI genetic interaction; IMP mutant phenotype; ISO sequence orthology; ISS sequence or structural similarity

The developmental process in which the size or shape of a cell is generated and organized.

Genes annotated directly (115):
- Atp2b2 (ATPase, Ca++ transporting, plasma membrane 2): acts upstream of or within, IMP (occurs in cochlea) PMID:10441500
- Upk3a (uroplakin 3A): acts upstream of or within, IMP (occurs in urothelium of ureter) PMID:12388410
- Ccdc146 (coiled-coil domain containing 146): acts upstream of or within, IGI with Cfap44, Cfap43, Armc2 PMID:35451961; IMP PMID:35451961; IMP (occurs in sperm) PMID:39245651
- Idua (iduronidase, alpha-L): acts upstream of or within, IMP PMID:9097952
- Mir124a-1 (microRNA 124a-1): acts upstream of or within, IMP PMID:21857657
- Asxl1 (ASXL transcriptional regulator 1): acts upstream of or within, IMP PMID:19861679
- Garin4 (golgi associated RAB2 interactor family member 4): acts upstream of or within, IMP PMID:38935810
- Mael (maelstrom spermatogenic transposon silencer): acts upstream of or within, IMP PMID:18694567
- Gnat2 (G protein subunit alpha transducin 2): acts upstream of or within, IMP PMID:23580486
- Shroom3 (shroom family member 3): involved in, ISS
- Stk4 (serine/threonine kinase 4): acts upstream of or within, ISO PMID:11805089
- Sart3 (squamous cell carcinoma antigen recognized by T cells 3): acts upstream of or within, IMP PMID:21447833
- Thoc5 (THO complex 5): acts upstream of or within, IMP PMID:24315442
- Il7r (interleukin 7 receptor): acts upstream of or within, IGI with Vpreb1a (occurs in spleen) PMID:15909309; IGI with Vpreb1b (occurs in spleen) PMID:15909309
- Wdr19 (WD repeat domain 19): acts upstream of or within, IMP PMID:22228095
- Bcl2 (B cell leukemia/lymphoma 2): acts upstream of or within, IMP PMID:10193316; IDA PMID:18548006
- Lif (leukemia inhibitory factor): acts upstream of or within, IMP PMID:18548006
- Cfap44 (cilia and flagella associated protein 44): acts upstream of or within, IGI with Cfap43, Armc2, Ccdc146 PMID:35451961; IMP PMID:35451961
- Igsf3 (immunoglobulin superfamily, member 3): acts upstream of or within, IMP (occurs in neuron) PMID:27328461
- Lamb2 (laminin, beta 2): acts upstream of or within, IGI with Lamc3 (part of cell differentiation; occurs in future diencephalon roof plate; results in morphogenesis of Mueller cell) PMID:19907020
- Ccdc28a (coiled-coil domain containing 28A): acts upstream of or within, IMP (occurs in sperm) PMID:38597936
- Vpreb1a (V-set pre-B cell surrogate light chain 1A): acts upstream of or within, IGI with Il7r (occurs in spleen) PMID:15909309; IGI with Vpreb1b (occurs in spleen) PMID:15909309
- Ephb2 (Eph receptor B2): acts upstream of or within, IGI with Ss18 PMID:17686994
- Odad3 (outer dynein arm docking complex subunit 3): acts upstream of or within, IMP PMID:38920681
- Shroom1 (shroom family member 1): involved in, IDA PMID:16684770; IBA
- Cdan1 (codanin 1): acts upstream of or within, IMP (occurs in primitive red blood cell) PMID:34234691
- Lncbate1 (brown adipose tissue enriched long non-coding RNA 1): involved in, IMP (part of brown fat cell differentiation; occurs in brown adipocyte) PMID:32513690
- Yap1 (yes-associated protein 1): acts upstream of or within, IMP PMID:20516196
- Lipa (lipase A, lysosomal acid type): acts upstream of or within, IMP (occurs in respiratory bronchiole) PMID:14644759
- Adam8 (a disintegrin and metallopeptidase domain 8): involved in, IMP PMID:11341326; IMP PMID:20683884
- Vps13a (vacuolar protein sorting 13A): acts upstream of or within, IGI with Lyn PMID:33941276; IMP PMID:33941276
- Add1 (adducin 1): acts upstream of or within, IMP PMID:18723693
- Epb42 (erythrocyte membrane protein band 4.2): acts upstream of or within, IMP PMID:10359562
- Sox6 (SRY (sex determining region Y)-box 6): acts upstream of or within, IMP PMID:16462943
- Rhoa (ras homolog family member A): acts upstream of or within, IGI with Bcl6 (occurs in bone marrow) PMID:15860730
- Thoc2 (THO complex 2): acts upstream of or within, IMP PMID:24315442
- Gje1 (gap junction protein, epsilon 1): acts upstream of or within, IMP (occurs in lens) PMID:18385072
- Ahr (aryl-hydrocarbon receptor): involved in, IMP PMID:10973493
- Ext1 (exostosin glycosyltransferase 1): acts upstream of or within positive effect, IMP PMID:18480751
- Smarca4 (SWI/SNF related, matrix associated, actin dependent regulator of chromatin, subfamily a, member 4): acts upstream of or within, IMP PMID:16287714
- Nrg1 (neuregulin 1): acts upstream of or within, IDA PMID:9247262
- Garin5b (golgi associated RAB2 interactor family member 5B): acts upstream of or within, IMP PMID:38935810
- Dmrt1 (doublesex and mab-3 related transcription factor 1): acts upstream of or within, IMP PMID:17540358
- Itpr1 (inositol 1,4,5-trisphosphate receptor 1): involved in, IMP PMID:32675284
- Klhl10 (kelch-like 10): acts upstream of or within, IMP PMID:15136734
- Cntnap2 (contactin associated protein-like 2): involved in, IMP PMID:32675284
- Ehbp1l1 (EH domain binding protein 1-like 1): acts upstream of or within, IMP PMID:37042948
- Ptpro (protein tyrosine phosphatase receptor type O): involved in, IMP PMID:20398064
- Nox4 (NADPH oxidase 4): involved in, IMP PMID:10869423
- Unc93b1 (unc-93 homolog B1, TLR signaling regulator): acts upstream of or within, IMP PMID:20457904
- Wnt8a (WNT family member 8A): acts upstream of or within, IMP PMID:16256739
- Fry (FRY microtubule binding protein): involved in, IEA; IBA
- Garin3 (golgi associated RAB2 interactor 3): acts upstream of or within, IMP PMID:38935810
- Poc1b (POC1 centriolar protein B): acts upstream of or within, IMP PMID:37070736
- Prdm14 (PR domain containing 14): acts upstream of or within, IMP PMID:18622394
- Med1 (mediator complex subunit 1): involved in, ISS; IEA; ISO
- Arhgef2 (Rho/Rac guanine nucleotide exchange factor 2): acts upstream of or within, IDA PMID:15996550 | involved in, ISS; IEA; ISO
- Garin2 (golgi associated RAB2 interactor 2): acts upstream of or within, IMP PMID:38935810
- Gp1ba (glycoprotein 1b, alpha polypeptide): acts upstream of or within, IMP PMID:10706630
- Gata3 (GATA binding protein 3): acts upstream of or within, IMP PMID:8945476
- Ctnnb1 (catenin beta 1): acts upstream of or within, IMP (part of epithelial cell development; occurs in lens pit; results in morphogenesis of epithelial cell) PMID:16102745
- Ect2 (epithelial cell transforming 2): acts upstream of or within, IDA PMID:8464478
- Bcl6 (B cell leukemia/lymphoma 6): acts upstream of or within, IGI with Rhoa (occurs in bone marrow) PMID:15860730; IMP (occurs in bone marrow) PMID:15860730
- Gusb (glucuronidase, beta): acts upstream of or within, IMP PMID:36355797
- Plec (plectin): involved in, IMP (part of cellular response to stimulus) PMID:9808630
- Mamdc4 (MAM domain containing 4): acts upstream of or within, IMP (occurs in enterocyte) PMID:29322087
- Cap1 (cyclase associated actin cytoskeleton regulatory protein 1): acts upstream of or within, IGI with SGD:S000005082 PMID:7691848 | involved in, IBA
- Cul3 (cullin 3): acts upstream of or within, IMP PMID:10500095
- Hps1 (HPS1, biogenesis of lysosomal organelles complex 3 subunit 1): acts upstream of or within, IGI with Ap3b1 PMID:12777251
- Sidt2 (SID1 transmembrane family, member 2): acts upstream of or within, IMP PMID:23776622
- Col6a1 (collagen, type VI, alpha 1): acts upstream of or within, IMP PMID:24302007
- Psmb10 (proteasome (prosome, macropain) subunit, beta type 10): acts upstream of or within, IMP PMID:15199151
- Ap3b1 (adaptor-related protein complex 3, beta 1 subunit): acts upstream of or within, IGI with Hps1 PMID:12777251
- Reln (reelin): acts upstream of or within, IMP (part of cell differentiation; results in morphogenesis of radial glial cell) PMID:12925587
- Lyn (Lyn proto-oncogene, Src family tyrosine kinase): acts upstream of or within, IGI with Vps13a PMID:33941276
- Csnk1a1 (casein kinase 1, alpha 1): acts upstream of or within, IGI with Ss18 PMID:17686994
- Lst1 (leukocyte specific transcript 1): involved in, IEA
- Epb41l5 (erythrocyte membrane protein band 4.1 like 5): acts upstream of or within, IMP (occurs in node) PMID:20678497
- Dkk1 (dickkopf WNT signaling pathway inhibitor 1): acts upstream of or within, IMP (part of endodermal cell differentiation; occurs in extraembryonic endoderm; results in morphogenesis of endodermal cell) PMID:18403408
- Nfia (nuclear factor I/A): involved in, IMP PMID:29247144
- Armc2 (armadillo repeat containing 2): acts upstream of or within, IGI with Cfap44, Cfap43, Ccdc146 PMID:35451961
- Fosl2 (fos-like antigen 2): acts upstream of or within, IMP PMID:18548006
- Clu (clusterin): involved in, ISS; IEA; ISO
- Vpreb1b (V-set pre-B cell surrogate light chain 1B): acts upstream of or within, IGI with Il7r (occurs in spleen) PMID:15909309; IGI with Vpreb1a (occurs in spleen) PMID:15909309
- Itgb6 (integrin beta 6): acts upstream of or within, IMP PMID:17641300
- Fryl (FRY like transcription coactivator): involved in, IEA; IBA
- Fat3 (FAT atypical cadherin 3): acts upstream of or within, IMP (part of cell differentiation; occurs in retina inner plexiform layer; results in morphogenesis of amacrine cell) PMID:21903076 | involved in, IEA
- Dab2 (disabled 2, mitogen-responsive phosphoprotein): acts upstream of or within, IMP (part of cell differentiation; occurs in extraembryonic visceral endoderm; results in morphogenesis of endodermal cell) PMID:12413896
- Cfap70 (cilia and flagella associated protein 70): acts upstream of or within, IMP PMID:37352829
- Cfap43 (cilia and flagella associated protein 43): acts upstream of or within, IGI with Cfap44, Armc2, Ccdc146 PMID:35451961; IMP PMID:35451961
- Tgfb2 (transforming growth factor, beta 2): involved in, ISS; IEA; ISO
- Egfr (epidermal growth factor receptor): acts upstream of or within, IGI with Ss18 PMID:17686994
- Ttyh1 (tweety family member 1): acts upstream of or within, IMP PMID:31079925
- Cylc1 (cylicin, basic protein of sperm head cytoskeleton 1): acts upstream of or within, IMP PMID:38573307
- Mapk14 (mitogen-activated protein kinase 14): acts upstream of or within, IGI with Ss18 PMID:17686994
- Stradb (STE20-related kinase adaptor beta): acts upstream of or within, IDA PMID:12574163
- Nfix (nuclear factor I/X): acts upstream of or within, IMP PMID:29452604 | involved in, IMP PMID:25960350
- Map7 (microtubule-associated protein 7): acts upstream of or within, IMP PMID:10837026
- Tgfb1 (transforming growth factor, beta 1): acts upstream of or within, IDA PMID:17641300
- P2rx7 (purinergic receptor P2X, ligand-gated ion channel, 7): acts upstream of or within, IMP PMID:12055263
- Tfcp2l1 (transcription factor CP2-like 1): acts upstream of or within, IMP (occurs in salivary gland) PMID:17079272
- Garin5a (golgi associated RAB2 interactor 5A): acts upstream of or within, IMP PMID:38935810
- Cert1 (ceramide transporter 1): acts upstream of or within, IMP PMID:19139267
- Slc39a3 (solute carrier family 39 (zinc transporter), member 3): acts upstream of or within, IMP PMID:16652366
- Hgf (hepatocyte growth factor): acts upstream of or within, IDA PMID:12130561
- Fam170a (family with sequence similarity 170, member A): acts upstream of or within, IMP (occurs in sperm) PMID:32588889
- Ss18 (SS18, subunit of BAF chromatin remodeling complex): acts upstream of or within, IDA PMID:17686994; IGI with Mapk14 PMID:17686994; IGI with Csnk1a1 PMID:17686994; IGI with Egfr PMID:17686994
- Grxcr1 (glutaredoxin, cysteine rich 1): acts upstream of or within, IMP (occurs in cochlea auditory hair cell) PMID:35235570
- Dcaf17 (DDB1 and CUL4 associated factor 17): acts upstream of or within, IMP PMID:29907856
- Klf2 (Kruppel-like transcription factor 2 (lung)): acts upstream of or within, IMP PMID:15947087
- Lamc3 (laminin gamma 3): acts upstream of or within, IGI with Lamb2 (part of cell differentiation; occurs in future diencephalon roof plate; results in morphogenesis of Mueller cell) PMID:19907020
- Myh9 (myosin, heavy polypeptide 9, non-muscle): involved in, IMP (part of cell differentiation; occurs in primitive endoderm; results in morphogenesis of endodermal cell) PMID:15292239
- Dnaaf3 (dynein, axonemal assembly factor 3): acts upstream of or within, IMP (occurs in sperm) PMID:39289782
- Lratd1 (LRAT domain containing 1): involved in, ISS; IBA; ISO
- Ilk (integrin linked kinase): acts upstream of or within, ISO

Genes annotated directly: involved in, IEA; ISO (5):
Wnt3, Grem1, Msx1, Vdr, Ssh1

Genes annotated directly: involved in, IBA (27):
Cdh1 Cap2 Cdh8 Cdh3 Cdh7 Cdh12 Cdh2 Cdh22 Cdh24 Cdh9 Cdh11 Nckap1l Cdh15 Cyfip1 Cdh20 Cdh13 Cdh5 Cdh10 Cdh26 Cdh6 Cdh18 Cyfip2 Cdh4 Cdh17 Cdh19
Nckap1 Cdhr18

Shown not to apply (2):
- Shroom2 (shroom family member 2): involved in, IDA PMID:16684770
- Shroom4 (shroom family member 4): involved in, ISS PMID:16684770

Identifier: GO:0000902
Synonyms: cellular morphogenesis
Parent terms: is a anatomical structure morphogenesis
Child terms with annotated genes: inner cell mass cellular morphogenesis (3); trophectodermal cellular morphogenesis (3); epithelial cell morphogenesis (51); unidimensional cell growth (4); formation of radial glial scaffolds (5); platelet morphogenesis (24); cell morphogenesis involved in neuron differentiation (509); cell projection morphogenesis (568); establishment of bipolar cell polarity involved in cell morphogenesis (2); lens fiber cell morphogenesis (8); chondrocyte morphogenesis (1); endothelial to hematopoietic transition (3)
